Organism: Danio rerio
Source: ZFIN single-gene phenotypes, by affected structure or process
Aspect: zebrafish anatomy

Genes whose perturbation gives this phenotype (3):
- fgfr1a (fibroblast growth factor receptor 1a): (increased amount) fgfr1a<t2227/t2227> ZDB-PUB-111013-15
- pitpnc1a (phosphatidylinositol transfer protein cytoplasmic 1a): (increased amount) pitpnc1a<u506/u506> (AB/TL) ZDB-PUB-180809-7
- tph2 (tryptophan hydroxylase 2 (tryptophan 5-monooxygenase)): (absent) tph2<ct817/ct817> ZDB-PUB-190701-4

Phenotype: superior raphe nucleus
Hindbrain nucleus that is located in ventral rhombomeres 1-3 and gives rise to ascending fibers innervating most areas of the brain.  Early in development, both the superior raphe nucleus emits rostrally and caudally directed projections. However, in the adult, the long projections of superior raphe nucleus  restricted to anterior.
Identifier: ZFA:0000440
Synonyms: anterior raphe nucleus
Parent terms: is a hindbrain nucleus; part of raphe nucleus
